CTD Gene-Disease Associations
Organism: Homo sapiens
Source: Harmonizome
Disease-gene interactions from manually curated literature

Deafness, Autosomal Dominant 15: POU4F3
Familial apoceruloplasmin deficiency: SLC40A1, CP
Carnevale syndrome: COLEC11, MASP1
Superior Vena Cava Syndrome: PTHLH, GPR137B, SRM
Neoplastic Processes: HDLBP, HRAS
MICROVASCULAR COMPLICATIONS OF DIABETES, SUSCEPTIBILITY TO, 3: ACE
WILMS TUMOR 5: POU6F2
3-Hydroxy-3-Methylglutaryl-CoA Synthase 2 Deficiency: HMGCS2
Obesity, Morbid: KCNMA1, LEP, BDNF, LEPR
Immunoglobulin a deficiency 2: TNFRSF13B
HETEROTOPIA, PERIVENTRICULAR, X-LINKED DOMINANT: FLNA
Spastic Paraplegia 37, Autosomal Dominant: SPG37
Glycogen Storage Disease Type IV: GBE1
MUSCULAR DYSTROPHY-DYSTROGLYCANOPATHY (CONGENITAL WITH BRAIN AND EYE ANOMALIES), TYPE A, 6: LARGE1
ENCEPHALOPATHY, ACUTE, INFECTION-INDUCED, SUSCEPTIBILITY TO, 3: RANBP2
Cone-Rod Dystrophy 11: RAX2
Acute Disease: DRD2
MENTAL RETARDATION, X-LINKED 49: CLCN4
Eye Pain: POMC
Agammaglobulinemia, X-linked, type 2: SH3KBP1
Diabetes Mellitus, Transient Neonatal, 3: KCNJ11
Myopathy, Congenital, With Fiber-Type Disproportion, X-Linked: CFTDX
Bone Diseases, Endocrine: PDGFA, PTH
Inflammatory Bowel Disease 28, Autosomal Recessive: IL10RA
Diabetes Mellitus, Noninsulin-Dependent, 3: NIDDM3
Mental Retardation, Autosomal Dominant 5: SYNGAP1
Hyperinsulinemic Hypoglycemia, Familial, 5: INSR
AMELOGENESIS IMPERFECTA, HYPOPLASTIC/HYPOMATURATION, X-LINKED 2: AIH3
MIGRAINE, FAMILIAL TYPICAL, SUSCEPTIBILITY TO, 2: MGR2
SPONDYLOARTHROPATHY, SUSCEPTIBILITY TO, 3: SPDA3
